fungal-type cell wall beta-glucan biosynthetic process
Saccharomyces cerevisiae S288C, Gene Ontology annotations

The chemical reactions and pathways resulting in the formation of beta-glucans, compounds composed of glucose residues linked by beta-D-glucosidic bonds, found in the walls of fungal cells.

Identifier: GO:0070880
Synonyms: fungal-type cell wall beta-glucan anabolism; fungal-type cell wall beta-glucan biosynthesis; fungal-type cell wall beta-glucan formation; fungal-type cell wall beta-glucan synthesis
Parent terms: is a cell wall beta-glucan biosynthetic process; is a fungal-type cell wall polysaccharide biosynthetic process; is a fungal-type cell wall beta-glucan metabolic process
Child terms with annotated genes: fungal-type cell wall (1->3)-beta-D-glucan biosynthetic process (6)
Aspect: biological process
Evidence codes: IBA biological aspect of ancestor; IDA direct assay; IGI genetic interaction; IMP mutant phenotype

Genes annotated directly (7):
- CWH41 (mannosyl-oligosaccharide glucosidase): involved in, IGI with KAR2 PMID:9430631
- GAS2 (1,3-beta-glucanosyltransferase): involved in, IDA PMID:19097997
- GTB1 (Gtb1p): involved in, IDA PMID:16373354
- KAR2 (Hsp70 family ATPase KAR2): involved in, IGI with ROT2 PMID:9430631; IGI with CWH41 PMID:9430631
- KRE5 (Kre5p): involved in, IMP PMID:9430631
- ROT2 (glucan 1,3-alpha-glucosidase ROT2): involved in, IDA PMID:16373354; IGI with KAR2 PMID:9430631
- SMI1 (Smi1p): involved in, IBA

Complexes and other annotated entities (1):
- Glucosidase II complex: involved in, IDA PMID:16373354

Further genes annotated to more specific terms (5):
- PBR1 (putative oxidoreductase)
- GAS5 (1,3-beta-glucanosyltransferase)
- GAS3 (putative 1,3-beta-glucanosyltransferase)
- GAS4 (1,3-beta-glucanosyltransferase)
- GAS1 (1,3-beta-glucanosyltransferase GAS1)
